Organism: Xenopus tropicalis
Source: Gene Ontology annotations
Aspect: molecular function
Evidence codes: IBA biological aspect of ancestor; IEA electronic annotation

Genes annotated directly (3):
- gart (phosphoribosylglycinamide formyltransferase, phosphoribosylglycinamide synthetase, phosphoribosylaminoimidazole synthetase): enables, IEA; IBA
- LOC100485140 (trifunctional purine biosynthetic protein adenosine-3): enables, IEA; IBA
- LOC116408752 (trifunctional purine biosynthetic protein adenosine-3-like): enables, IEA

GO term: phosphoribosylformylglycinamidine cyclo-ligase activity
Catalysis of the reaction: 2-(formamido)-N(1)-(5-phospho-D-ribosyl)acetamidine + ATP = 5-amino-1-(5-phospho-D-ribosyl)imidazole + ADP + 2 H+ + phosphate.
Identifier: GO:0004641
Parent terms: is a cyclo-ligase activity
